Relations of Homo sapiens LRRC3C in curated interaction databases, through Pathway Commons

LRRC3C interacts with DLG1 (IntAct) [PMID 29144123, 30126976].